photosystem I assembly
Arabidopsis thaliana, Gene Ontology annotations

The aggregation, arrangement and bonding together of a set of components to form a photosystem I complex on the thylakoid membrane.

Identifier: GO:0048564
Parent terms: is a protein-containing complex assembly; part of photosynthesis, light reaction
Aspect: biological process
Evidence codes: IBA biological aspect of ancestor; IDA direct assay; IEA electronic annotation; IMP mutant phenotype; TAS traceable author statement

Genes annotated directly (15):
- AT1G22700 (Tetratricopeptide repeat (TPR)-like superfamily protein): acts upstream of or within, IMP PMID:16679416 | involved in, IBA
- AT3G22690 (LOW protein: PPR containing-like protein): acts upstream of or within, IDA PMID:14576160
- AT3G56010 (uncharacterized protein): involved in, IMP PMID:38382089
- ATAB2 (RNA binding protein): involved in, IMP PMID:25725436; IBA
- CEST (death domain associated protein): acts upstream of or within, IMP PMID:20807881 | involved in, IEA; IBA
- EDA3 (DnaJ/Hsp40 cysteine-rich domain superfamily protein): involved in, IMP PMID:25228689; IBA
- EGY1 (Peptidase M50 family protein): acts upstream of or within, IMP PMID:15659096
- NFU3 (NFU domain protein 3): acts upstream of or within, IMP PMID:27784767
- OTP51 (endonuclease): acts upstream of or within, IMP PMID:18557832 | involved in, IBA; IEA
- PDE329 (calcium homeostasis regulator): acts upstream of or within, IMP PMID:28522455 | involved in, IMP PMID:28522455; IEA; IBA
- PPD1: acts upstream of or within, IMP PMID:23221595; IMP PMID:25008325 | involved in, IBA
- VAR1 (FtsH extracellular protease family): acts upstream of or within, IMP PMID:27208291
- VAR2 (FtsH extracellular protease family): acts upstream of or within, IMP PMID:27208291
- ycf3 (photosystem I assembly protein Ycf3): acts upstream of or within, TAS PMID:14645254
- ycf4 (photosystem I assembly protein Ycf4): acts upstream of or within, TAS PMID:14645254

Genes annotated directly: involved in, IBA (11):
AT1G76450, AT1G77090, AT2G28605, AT3G05410, AT3G63540, PnsL1, PPD5, PPD6, PPL1, PSBP-1, PTAC3

Genes annotated directly: involved in, IEA (4):
AT2G34910, AT4G20190, AT5G44660, RSH4
